# ELL2 (elongation factor for RNA polymerase II 2) (part 5 of 5)

Organism: Homo sapiens
Source: GTRD 20.06
Method: at least one ChIP-seq meta-cluster of the factor in the promoter, -1000 to +100 bp from the transcription start site

Bound genes, continued:
SIAH1, SIAH2, SIDT1, SIDT2, SIGMAR1, SIK2, SIK3, SIKE1, SIL1, SIN3A, SIN3B, SINHCAF, SIPA1L1, SIPA1L3, SIRAL1, SIRAL2, SIRPA, SIRT1, SIRT2, SIRT3, SIRT4, SIRT5, SIRT6, SIRT7, SIX2,
SIX5, SKA1, SKA2, SKA3, SKAP2, SKIC2, SKIC8, SKIDA1, SKIL, SKP1, SKP2, SLAIN1, SLBP, SLC10A3, SLC11A2, SLC12A2, SLC12A2-DT, SLC12A4, SLC12A5, SLC12A5-AS1, SLC12A6, SLC12A7, SLC12A8, SLC12A9, SLC14A1,
SLC15A4, SLC16A1, SLC16A12, SLC16A3, SLC16A6, SLC16A9, SLC17A5, SLC17A7, SLC18B1, SLC19A1, SLC1A2, SLC1A3, SLC1A4, SLC1A5, SLC20A1, SLC20A2, SLC22A11, SLC22A17, SLC22A23, SLC22A5, SLC24A1, SLC24A3, SLC24A4, SLC25A1, SLC25A10,
SLC25A11, SLC25A12, SLC25A13, SLC25A16, SLC25A17, SLC25A19, SLC25A20, SLC25A22, SLC25A23, SLC25A24, SLC25A25, SLC25A26, SLC25A28, SLC25A29, SLC25A3, SLC25A30, SLC25A32, SLC25A35, SLC25A36, SLC25A39, SLC25A40, SLC25A42, SLC25A44, SLC25A45, SLC25A46,
SLC25A48, SLC25A5, SLC25A5-AS1, SLC25A51, SLC25A6, SLC26A11, SLC26A2, SLC26A6, SLC27A1, SLC27A2, SLC27A4, SLC27A5, SLC27A6, SLC29A1, SLC29A2, SLC29A4, SLC2A1, SLC2A1-DT, SLC2A10, SLC2A13, SLC2A3, SLC2A4, SLC2A4RG, SLC2A8, SLC2A9,
SLC30A1, SLC30A3, SLC30A4, SLC30A5, SLC30A6, SLC30A6-DT, SLC30A7, SLC30A8, SLC31A1, SLC31A2, SLC33A1, SLC33A2, SLC35A1, SLC35A2, SLC35A3, SLC35A4, SLC35A5, SLC35B1, SLC35B2, SLC35B4, SLC35C1, SLC35D1, SLC35E1, SLC35E2B, SLC35E4,
SLC35F1, SLC35F2, SLC35F3, SLC35F4, SLC35F5, SLC35H1, SLC36A1, SLC36A4, SLC37A3, SLC37A4, SLC38A1, SLC38A2, SLC38A2-AS1, SLC38A3, SLC38A4-AS1, SLC38A7, SLC39A1, SLC39A10, SLC39A11, SLC39A13, SLC39A14, SLC39A3, SLC39A6, SLC39A7, SLC39A8,
SLC39A9, SLC3A2, SLC40A1, SLC41A2, SLC43A1, SLC43A2, SLC44A1, SLC44A2, SLC44A3, SLC44A3-AS1, SLC45A4, SLC46A3, SLC47A1P1, SLC47A2, SLC49A3, SLC49A4, SLC4A11, SLC4A1AP, SLC4A2, SLC4A3, SLC4A4, SLC4A7, SLC4A8, SLC4A8-AS1, SLC52A2,
SLC5A3, SLC5A4-AS1, SLC5A6, SLC5A8, SLC60A1, SLC60A2, SLC60A2-DT, SLC61A1, SLC66A1, SLC67A1, SLC67A2, SLC68A1, SLC6A15, SLC6A4, SLC6A6, SLC6A8, SLC71A1, SLC75A1, SLC7A1, SLC7A11, SLC7A4, SLC7A5, SLC7A5P1, SLC7A6, SLC7A6OS,
SLC7A7, SLC8A1, SLC8A3, SLC8B1, SLC9A1, SLC9A2, SLC9A3-OT1, SLC9A6, SLC9A7, SLC9A7P1, SLC9B2, SLC9D1, SLCO1A2, SLCO2A1, SLCO3A1, SLCO4A1, SLCO5A1, SLCO5A1-AS1, SLF1, SLFN12, SLFN5, SLFNL1, SLIRP, SLIRP-OT1, SLIT1,
SLIT2, SLIT3, SLMAP, SLPI, SLTM, SLU7, SLX4IP, SLX9, SMAD2, SMAD3, SMAD4, SMAD5, SMAD6, SMAD7, SMAP1, SMARCA2, SMARCA4, SMARCAL1, SMARCC1, SMARCC2, SMARCD1, SMARCD2, SMARCD3, SMC1A, SMC1B,
SMC2, SMC3, SMC4, SMC6, SMCHD1, SMCO4, SMCR8, SMG1, SMG1P1, SMG1P3, SMG5, SMG6, SMG7, SMG7-AS1, SMG8, SMG9, SMIM1, SMIM10L2A, SMIM12, SMIM13, SMIM14, SMIM14-DT, SMIM15, SMIM19, SMIM2-AS1,
SMIM20, SMIM26, SMIM29, SMIM30, SMIM47, SMIM7, SMKR1, SMNDC1, SMOC1, SMOX, SMPD1, SMPD2, SMPD4, SMPD4BP, SMS, SMTN, SMU1, SMUG1, SMURF2, SMYD3, SMYD5, SNAI1, SNAI2, SNAI3, SNAI3-AS1,
SNAP23, SNAP25, SNAP25-AS1, SNAP29, SNAP47, SNAP91, SNAPC2, SNAPC3, SNAPC4, SNAPC5, SNAPIN, SNCA, SNCB, SNED1, SNHG1, SNHG10, SNHG11, SNHG12, SNHG15, SNHG16, SNHG17, SNHG18, SNHG19, SNHG20, SNHG21,
SNHG25, SNHG26, SNHG28, SNHG29, SNHG3, SNHG32, SNHG33, SNHG4, SNHG5, SNHG7, SNHG8, SNIP1, SNN, SNORA13, SNORA14B, SNORA16A, SNORA21, SNORA24, SNORA26, SNORA48, SNORA50C, SNORA57, SNORA71D, SNORA73A, SNORA73B,
SNORA78, SNORC, SNORD101, SNORD104, SNORD118, SNORD12, SNORD12B, SNORD12C, SNORD13, SNORD14C, SNORD14D, SNORD15A, SNORD1C, SNORD2, SNORD25, SNORD26, SNORD27, SNORD28, SNORD3D, SNORD42B, SNORD43, SNORD45C, SNORD46, SNORD48, SNORD49A,
SNORD50B, SNORD54, SNORD55, SNORD58A, SNORD58B, SNORD59A, SNORD60, SNORD65, SNORD84, SNORD95, SNRK, SNRNP200, SNRNP25, SNRNP27, SNRNP35, SNRNP40, SNRNP48, SNRNP70, SNRPA, SNRPA1, SNRPA1-DT, SNRPB, SNRPB2, SNRPC, SNRPD1,
SNRPD2, SNRPD3, SNRPE, SNRPF, SNRPF-DT, SNRPG, SNTB2, SNU13, SNUPN, SNW1, SNX1, SNX10, SNX10-AS1, SNX11, SNX12, SNX13, SNX14, SNX15, SNX16, SNX17, SNX18, SNX19, SNX2, SNX21, SNX24,
SNX25, SNX25P1, SNX27, SNX32, SNX33, SNX4, SNX5, SNX6, SNX7, SNX8, SNX9, SOAT1, SOCS2, SOCS2-AS1, SOCS3, SOCS3-DT, SOCS4, SOCS5, SOCS7, SOD2, SON, SORBS1, SORCS2, SORL1, SORT1,
SOS1, SOS2, SOWAHA, SOWAHC, SOWAHD, SOX10, SOX12, SOX13, SOX2-OT, SOX30, SOX6, SOX8, SP1, SP2, SP3, SP4, SP7, SPA17, SPACA5, SPACA9, SPAG1, SPAG16, SPAG4, SPAG5, SPAG7,
SPAG8, SPAG9, SPART, SPAST, SPATA12, SPATA17, SPATA2, SPATA20, SPATA21, SPATA24, SPATA2L, SPATA33, SPATA4, SPATA41, SPATA6, SPATA6L, SPATA7, SPATC1L, SPATS2, SPC24, SPC25, SPCS1, SPCS2, SPDL1, SPDYA,
SPECC1, SPECC1-DT, SPECC1L, SPECC1L-ADORA2A, SPEF1, SPEF2, SPEG, SPESP1, SPG11, SPG21, SPHK1, SPHK2, SPICE1, SPICP4, SPIN1, SPIN4, SPINK2, SPIRE2, SPMIP4, SPMIP8, SPNS1, SPOCD1, SPOCK1, SPOPL, SPOUT1,
SPPL2A, SPPL2B, SPPL3, SPRED2, SPRED3, SPRING1, SPRTN, SPRY1, SPRY2, SPRY4, SPRYD3, SPRYD4, SPRYD7, SPSB1, SPSB3, SPSB4, SPTAN1, SPTB, SPTBN1, SPTBN4, SPTLC1, SQLE, SQLE-DT, SQSTM1, SRA1,
SRBD1, SRCAP, SRCAP-AS1, SRCIN1, SRD5A1, SRD5A3-AS1, SREBF1, SREBF2, SREK1, SREK1IP1, SRFBP1, SRGAP1, SRGAP2C, SRGAP3, SRI, SRM, SRP14, SRP14-DT, SRP19, SRP54, SRP68, SRP9, SRPK2, SRPRA, SRPRB,
SRR, SRRD, SRRM1, SRRM2, SRRM2-AS1, SRRM3, SRRM5, SRRT, SRSF1, SRSF10, SRSF11, SRSF2, SRSF3, SRSF4, SRSF5, SRSF6, SRSF7, SRSF8, SRSF9, SRXN1, SS18, SS18L1, SS18L2, SSB, SSBP1,
SSBP2, SSBP3, SSBP3P5, SSBP4, SSNA1, SSR1, SSR3, SSR4, SSR4P1, SSRP1, SSU72, SSU72-AS1, SSX2IP, ST13, ST20, ST20-MTHFS, ST3GAL1, ST3GAL2, ST3GAL3, ST3GAL5, ST3GAL6, ST6GAL1, ST6GALNAC6, ST7L, ST8SIA1,
STAG1, STAG1-DT, STAG2, STAG3L3, STAG3L4, STAG3L5P, STAM, STAM-DT, STAM2, STAMBPL1, STAP2, STARD10, STARD13, STARD4, STARD5, STARD6, STARD7, STAT1, STAT2, STAT3, STAT4-AS1, STAT5B, STAU1, STAU2, STC2,
STEAP1, STEAP4, STIM1, STIM1-AS1, STIMATE, STIMATE-MUSTN1, STIP1, STK11IP, STK16, STK17A, STK24, STK25, STK3, STK32A, STK32C, STK33, STK35, STK36, STK38, STK38L, STK4, STK4-DT, STK40, STKLD1, STMN1,
STMN3, STMND1, STMP1, STN1, STOM, STOML1, STOML2, STPG1, STPG2, STRA6, STRADA, STRADB, STRAP, STRBP, STRC, STRIP1, STRN, STRN3, STRN4, STT3A, STT3A-AS1, STT3B, STUB1, STUB1-DT, STUM,
STX10, STX11, STX16, STX16-NPEPL1, STX17, STX18, STX18-AS1, STX1A, STX4, STX5-DT, STX6, STX7, STX8, STXBP1, STXBP2, STXBP3, STXBP4, STXBP5L, STXBP6, STYX, STYXL1, SUB1, SUCLA2, SUCLA2-AS1, SUCLG1,
SUCO, SUDS3, SUFU, SUGCT, SUGP1, SUGP2, SUGT1, SUGT1-DT, SUGT1P1, SUGT1P3, SUGT1P4-STRA6LP, SUGT1P4-STRA6LP-CCDC180, SULF2, SULT4A1, SUMF2, SUN2, SUPT16H, SUPT3H, SUPT4H1, SUPT5H, SUPT6H, SUPT7L, SUPV3L1, SURF1, SURF2,
SURF4, SUSD4, SUSD5, SUSD6, SUV39H1, SUV39H2, SUZ12, SVBP, SVIL, SVIL-AS1, SVIP, SVOP, SWSAP1, SYAP1, SYBU, SYCE1L, SYCE2, SYCE3, SYCP2, SYCP2L, SYDE2, SYF2, SYMPK, SYN1, SYN2,
SYN3, SYNC, SYNCRIP, SYNE1, SYNE2, SYNGAP1, SYNGR1, SYNGR2, SYNJ2, SYNM, SYNPO, SYNPO2, SYNRG, SYP, SYPL1, SYS1, SYS1-DBNDD2, SYT1, SYT12, SYT17, SYT3, SYT5, SYT6, SYT7, SYT9-AS1,
SYTL1, SYTL2, SYTL4, SYVN1, SZRD1, SZT2, TAB1, TAB2, TAB3, TACC1, TACC2, TACC3, TACO1, TACR1, TADA1, TADA2A, TADA2B, TADA3, TAF10, TAF11, TAF12, TAF15, TAF1C, TAF1D, TAF2,
TAF4, TAF4B, TAF5, TAF5L, TAF6, TAF7, TAF8, TAF9, TAF9B, TAFA2, TAFA4, TAFA5, TAGAP-AS1, TAGLN2, TAGLN3, TALDO1, TAMM41, TANGO2, TANGO6, TAOK1, TAOK3, TAP1, TAP2, TAPBP, TAPT1,
TAPT1-AS1, TARBP1, TARBP2, TARDBP, TARS1, TARS2, TARS3, TAS1R1, TASOR2, TASP1, TAT-AS1, TATDN1, TATDN2, TATDN3, TAX1BP3, TBC1D10B, TBC1D13, TBC1D14, TBC1D15, TBC1D16, TBC1D17, TBC1D19, TBC1D2, TBC1D20, TBC1D22A,
TBC1D22B, TBC1D23, TBC1D24, TBC1D25, TBC1D30, TBC1D31, TBC1D32, TBC1D4, TBC1D5, TBC1D8, TBC1D8-AS1, TBC1D9B, TBCA, TBCCD1, TBCD, TBCEL, TBK1, TBL1X, TBL1XR1, TBL3, TBP, TBPL1, TBX1, TBX3, TBX6,
TC2N, TCAF1, TCAIM, TCAM1P, TCEA1, TCEA2, TCEANC, TCEANC2, TCERG1, TCF12, TCF19, TCF25, TCF3, TCF4, TCF7L2, TCHP, TCP1, TCP11L1, TCP11L2, TCTA, TCTN1, TCTN2, TCTN3, TDG, TDP1,
TDP2, TDRD10, TDRD6-AS1, TDRD7, TDRKH, TDRKH-AS1, TDRP, TEAD1, TEAD2, TEAD3, TEAD4, TEC, TECPR1, TECPR2, TECR, TEDC1, TEDC2, TEDC2-AS1, TEF, TEFM, Telomerase-vert, TEN1, TEN1-CDK3, TENM2, TENM3,
TENM4, TENT2, TENT4A, TENT4B, TENT5B, TENT5C-DT, TEP1, TEPSIN, TERC, TERF1, TERF2, TES, TESC, TESK2, TESMIN, TET1, TET2, TET3, TEX10, TEX22, TEX261, TEX264, TEX30, TEX38, TEX9,
TFAM, TFAP2A, TFAP2C, TFAP4, TFB1M, TFB2M, TFCP2, TFDP2, TFE3, TFEB, TFG, TFIP11, TFIP11-DT, TFPI2, TFPT, TFR2, TFRC, TGDS, TGFA, TGFB1, TGFB1I1, TGFB2, TGFBR3, TGFBRAP1, TGIF1,
TGIF2, TGIF2-RAB5IF, TGM2, TGOLN2, TGS1, THAP1, THAP10, THAP12, THAP2, THAP3, THAP4, THAP6, THAP7, THAP7-AS1, THAP8, THAP9, THAP9-AS1, THBD, THBS1, THBS3, THBS3-AS1, THBS4, THEM4, THEM6, THNSL1,
THNSL2, THOC1, THOC2, THOC3, THOC5, THOC6, THOC7, THOP1, THRA, THRAP3, THRB, THSD4, THTPA, THUMPD1, THUMPD2, THUMPD3, THUMPD3-AS1, THYN1, TIA1, TIAL1, TIAM1, TIAM1-AS1, TICRR, TIGAR, TIGD1,
TIGD2, TIGD4, TIGD5, TIGD6, TIGD7, TIMCC, TIMELESS, TIMM10B, TIMM13, TIMM17A, TIMM17B, TIMM21, TIMM22, TIMM23, TIMM23B, TIMM29, TIMM44, TIMM50, TIMM9, TIMMDC1, TIMP3, TINF2, TIPARP, TIPIN, TIRAP,
TIRAP-AS1, TJAP1, TJP1, TJP2, TJP3, TK1, TK2, TKFC, TKT, TLCD1, TLCD3B, TLCD4, TLCD4-RWDD3, TLDC2, TLE1, TLE2, TLE3, TLE4, TLK1, TLK2, TLL1, TLL2, TLN1, TLNRD1, TLR5,
TLX3, TM2D1, TM2D2, TM2D3, TM4SF1, TM4SF1-AS1, TM4SF19-AS1, TM6SF1, TM6SF2, TM7SF2, TM7SF3, TM9SF1, TM9SF2, TM9SF3, TM9SF4, TMA16, TMA7, TMBIM6, TMC4, TMC5, TMC6, TMC7, TMCC1, TMCC1-DT, TMCC2,
TMCO1, TMCO6, TMED1, TMED10, TMED3, TMED4, TMED5, TMED7, TMED7-TICAM2, TMED8, TMED9, TMEFF1, TMEM101, TMEM105, TMEM106B, TMEM106C, TMEM107, TMEM108, TMEM11, TMEM11-DT, TMEM116, TMEM120B, TMEM121, TMEM121B, TMEM123,
TMEM123-DT, TMEM126A, TMEM126B, TMEM127, TMEM128, TMEM129, TMEM131, TMEM132A, TMEM132B, TMEM135, TMEM138, TMEM140, TMEM145, TMEM14B, TMEM14B-DT, TMEM150A, TMEM150C, TMEM158, TMEM160, TMEM161B, TMEM161B-DT, TMEM167A, TMEM167B, TMEM167B-DT, TMEM169,
TMEM170A, TMEM170B, TMEM175, TMEM179, TMEM179B, TMEM18, TMEM18-DT, TMEM182, TMEM183A, TMEM184A, TMEM184B, TMEM184C, TMEM186, TMEM187, TMEM191A, TMEM192, TMEM198, TMEM198B, TMEM200A, TMEM201, TMEM203, TMEM208, TMEM209, TMEM214, TMEM217,
TMEM219, TMEM220, TMEM222, TMEM223, TMEM230, TMEM231, TMEM232, TMEM234, TMEM237, TMEM242, TMEM248, TMEM250, TMEM253, TMEM254, TMEM258, TMEM259, TMEM260, TMEM263, TMEM263-DT, TMEM266, TMEM267, TMEM272, TMEM30A-DT, TMEM33, TMEM35B,
TMEM37, TMEM38A, TMEM39A, TMEM39B, TMEM41A, TMEM41B, TMEM42, TMEM44, TMEM45A, TMEM52, TMEM52B, TMEM53, TMEM59, TMEM60, TMEM62, TMEM63C, TMEM64, TMEM67, TMEM68, TMEM69, TMEM70, TMEM74B, TMEM79, TMEM86A, TMEM87A,
TMEM87B, TMEM9, TMEM91, TMEM94, TMEM95, TMEM97, TMEM9B, TMF1, TMLHE, TMOD1, TMOD3, TMPO, TMPOP2, TMPPE, TMSB10, TMSB4X, TMT1B, TMUB1, TMUB2, TMX1, TMX2, TMX2-CTNND1, TMX4, TNFAIP1, TNFAIP3,
TNFAIP8, TNFRSF10B, TNFRSF11A, TNFRSF12A, TNFRSF19, TNFRSF21, TNFSF13, TNFSF9, TNIP1, TNK2, TNKS, TNKS2, TNKS2-DT, TNNC2, TNNT1, TNNT2, TNPO1, TNPO2, TNRC18, TNRC6A, TNRC6B, TNRC6C, TNS2, TNS2-AS1, TOB1,
TOB1-AS1, TOB2, TOE1, TOGARAM1, TOLLIP, TOLLIP-DT, TOM1L1, TOM1L2, TOMM20L, TOMM22, TOMM34, TOMM40, TOMM40L, TOMM5, TOMM6, TOMM7, TONSL, TOP1, TOP1MT, TOP2A, TOP3A, TOP3B, TOPBP1, TOPORS, TOR1A,
TOR1AIP1, TOR1AIP2, TOR1B, TOR2A, TOR3A, TOX, TOX-DT, TOX2, TOX4, TP53, TP53BP1, TP53BP2, TP53I11, TP53I13, TP53I3, TP53INP2, TP53RK, TP53TG1, TP53TG5, TP73, TPBG, TPBGL, TPCN1, TPD52, TPD52L1,
TPD52L2, TPGS1, TPGS2, TPI1, TPM1, TPM2, TPM3, TPM4, TPPP, TPR, TPRA1, TPRKB, TPRN, TPST1, TPT1, TRA2A, TRA2B, TRABD, TRABD2B, TRADD, TRAF1, TRAF2, TRAF3IP2-AS1, TRAF4, TRAF6,
TRAF7, TRAFD1, TRAIP, TRAK1, TRAK2, TRAM1, TRAM1L1, TRAM2, TRAM2-AS1, TRAP1, TRAPPC11, TRAPPC12, TRAPPC13, TRAPPC2, TRAPPC2L, TRAPPC3, TRAPPC4, TRAPPC5, TRAPPC6A, TRAPPC6B, TRAPPC8, TRAPPC9, TRAV10, TRAV13-1, TRAV6,
TRAV8-2, TRAV8-3, TRAV8-6, TRBJ2-4, TRBJ2-5, TRBJ2-6, TRBJ2-7, TRBV13, TRBV14, TRCR1, TRDMT1, TRERF1, TREX2, TRGV1, TRGV2, TRGV5P, TRGV7, TRHDE, TRIAP1, TRIB1, TRIB2, TRIB3, TRIM11, TRIM11-AS1, TRIM13,
TRIM16, TRIM16L, TRIM2, TRIM23, TRIM24, TRIM25, TRIM27, TRIM28, TRIM29, TRIM3, TRIM32, TRIM33, TRIM35, TRIM37, TRIM4, TRIM41, TRIM45, TRIM46, TRIM47, TRIM5, TRIM52, TRIM59, TRIM59-IFT80, TRIM65, TRIM68,
TRIM69, TRIM7, TRIM8, TRIM9, TRIO, TRIOBP, TRIP10, TRIP11, TRIP12, TRIP13, TRIP4, TRIQK, TRIR, TRIT1, TRMO, TRMT1, TRMT10C, TRMT112, TRMT13, TRMT2A, TRMT2B, TRMT44, TRMT6, TRMT61A, TRMT61B,
TRMT9B, TRMU, TRNAU1AP, TRNT1, TRPC1, TRPC2, TRPC3, TRPC4AP, TRPM3, TRPM6, TRPM7, TRPT1, TRPV2, TRPV3, TRUB1, TRUB2, TSACC, TSC1, TSC2, TSC22D1, TSC22D1-AS1, TSC22D2, TSC22D3, TSC22D4, TSEN15,
TSEN2, TSEN34, TSEN54, TSFM, TSG101, TSGA10, TSHR, TSHZ2, TSKU, TSKU-AS1, TSLIG1, TSLIG2, TSLIG3B, TSLIG3C, TSN, TSNAX, TSNAX-DISC1, TSNAX-DT, TSNAXIP1, TSPAN10, TSPAN12, TSPAN13, TSPAN14, TSPAN15, TSPAN17,
TSPAN2, TSPAN3, TSPAN31, TSPAN4, TSPAN5, TSPAN6, TSPEAR-AS1, TSPYL2, TSR1, TSR2, TSR3, TSSC4, TSSK3, TSSK6, TST, TSTD2, TSTD3, TTBK1, TTBK2, TTC1, TTC12, TTC12-DT, TTC13, TTC14, TTC14-DT,
TTC16, TTC17, TTC19, TTC21A, TTC21B, TTC22, TTC23, TTC23L, TTC23L-AS1, TTC27, TTC28, TTC28-AS1, TTC3, TTC31, TTC32, TTC33, TTC39A, TTC39C, TTC4, TTC41P, TTC5, TTC7A, TTC7B, TTC8, TTC9C,
TTF1, TTF2, TTI2, TTK, TTL, TTLL1, TTLL1-AS1, TTLL11, TTLL12, TTLL13, TTLL3, TTLL4, TTLL7, TTLL9, TTPAL, TTYH2, TTYH3, TUB, TUBA1A, TUBA1B, TUBA1C, TUBA3FP, TUBA4A, TUBB, TUBB2A,
TUBB2B, TUBB3, TUBB4A, TUBB4B, TUBB6, TUBB8, TUBD1, TUBE1, TUBG2, TUBGCP2, TUBGCP3, TUBGCP5, TUBGCP6, TUFM, TUFT1, TUG1, TULP3, TULP4, TUNAR, TUSC3, TUT1, TUT7, TVP23B, TVP23C, TVP23C-CDRT4,
TWF1, TWIST1, TWSG1, TWSG1-DT, TXLNA, TXLNG, TXN2, TXNDC11, TXNDC12, TXNDC15, TXNDC16, TXNDC17, TXNDC9, TXNIP, TXNL1, TXNL1P1, TXNL4A, TXNL4B, TXNRD1, TXNRD2, TYK2, TYMP, TYMS, TYRO3, TYSND1,
TYW1B, TYW2, TYW3, TYW5, TZMP1, U2AF2, U2SURP, U2SURP-AS1, U47924.2, UAP1, UBA1, UBA2, UBA3, UBA5, UBA52, UBA6, UBA6-DT, UBAC1, UBAC2, UBAC2-AS1, UBALD1, UBAP1, UBAP2, UBAP2L, UBB,
UBC, UBE2A, UBE2B, UBE2C, UBE2D1, UBE2D2, UBE2D3, UBE2D4, UBE2E1, UBE2E2, UBE2E2-DT, UBE2E3, UBE2F, UBE2F-SCLY, UBE2G1, UBE2G2, UBE2H, UBE2I, UBE2J2, UBE2K, UBE2L3, UBE2L5, UBE2L6, UBE2N, UBE2O,
UBE2Q1, UBE2Q2, UBE2Q2P1, UBE2Q2P13, UBE2V1, UBE2V1P4, UBE2V2, UBE2W, UBE3A, UBE3B, UBE3C, UBE3D, UBE4A, UBE4B, UBFD1, UBIAD1, UBL4A, UBL7, UBL7-DT, UBN1, UBN2, UBOX5, UBP1, UBQLN1, UBQLN1-AS1,
UBQLN2, UBR1, UBR2, UBR3, UBR4, UBR7, UBTD1, UBTD2, UBTF, UBXN1, UBXN11, UBXN2A, UBXN2B, UBXN4, UBXN6, UBXN7, UCHL1, UCHL1-DT, UCHL3, UCHL5, UCK1, UCKL1, UCP2, UEVLD, UFC1,
UFD1, UFD1-AS1, UFL1, UFM1, UFSP2, UGCG, UGDH, UGDH-AS1, UGGT1, UGP2, UHMK1, UHRF1, UHRF2, UIMC1, ULBP1, ULK1, ULK2, ULK3, ULK4, UMAD1, UMPS, UNC119B, UNC13B, UNC45A, UNC50,
UNC5A, UNC5B, UNG, UNK, UNKL, UPF1, UPF2, UPP1, UPP2, UQCC1, UQCC2, UQCC4, UQCC5, UQCC6, UQCR10, UQCR11, UQCRC1, UQCRC2, UQCRFS1-DT, UQCRH, URB2, URGCP, URI1, URM1, UROD,
UROS, USB1, USE1, USF1, USF3, USHBP1, USO1, USP1, USP10, USP11, USP12, USP14, USP15, USP16, USP18, USP19, USP2, USP2-AS1, USP20, USP21, USP22, USP25, USP27X, USP27X-DT, USP28,
USP3, USP3-AS1, USP30, USP31, USP32, USP33, USP34, USP34-DT, USP35, USP36, USP38, USP38-DT, USP39, USP4, USP40, USP42, USP43, USP45, USP46-DT, USP47, USP49, USP5, USP54, USP6NL, USP9X,
USPL1, UTP11, UTP18, UTP20, UTP23, UTP3, UTP6, UTRN, UTS2B, UVRAG, UVSSA, UXT, VAC14, VAMP1, VAMP2, VAMP3, VAMP4, VAMP7, VAMP8, VANGL2, VAPA, VAPB, VARS1, VARS2, VASH1,
VASN, VASP, VAT1L, Vault-3, VAV2, VAX2, VCF2, VCL, VCP, VCPIP1, VCPKMT, VDAC1, VDAC2, VDAC3, VEGFA, VEZF1, VEZT, VGF, VGLL2, VGLL3, VGLL4, VHL, VIM, VIM-AS1, VIPAS39,
VIRMA, VIRMA-DT, VLDLR, VLDLR-AS1, VMA12, VMA22, VMAC, VMP1, VOPP1, VPS11, VPS13A, VPS13B, VPS13B-DT, VPS13C, VPS13D, VPS16, VPS18, VPS25, VPS26A, VPS26B, VPS26C, VPS28, VPS29, VPS33A, VPS35,
VPS35L, VPS36, VPS37A, VPS37B, VPS37C, VPS37D, VPS39, VPS41, VPS45, VPS4A, VPS4B, VPS50, VPS51, VPS52, VPS53, VPS72, VPS8, VPS9D1, VRK1, VRK3, VRTN, VSIR, VSTM2A, VSTM2L, VSTM4,
VTA1, VTI1A, VTI1B, VTRNA1-1, VTRNA1-2, VTRNA1-3, VTRNA2-1, VWA5A, VWA5B2, VWA8, VWA8-AS1, VWDE, WAC, WAPL-DT, WARS1, WARS2, WARS2-AS1, WAS, WASF2, WASF3, WASHC2A, WASHC2C, WASHC2FP, WASHC5, WASL,
WBP1, WBP2, WBP2NL, WBP4, WDCP, WDFY2, WDHD1, WDPCP, WDR1, WDR11, WDR11-DT, WDR12, WDR13, WDR17, WDR18, WDR19, WDR20, WDR24, WDR25, WDR26, WDR27, WDR31, WDR33, WDR35, WDR35-DT,
WDR36, WDR37, WDR38, WDR4, WDR41, WDR43, WDR45B, WDR46, WDR47, WDR48, WDR53, WDR54, WDR55, WDR6, WDR62, WDR7, WDR70, WDR73, WDR74, WDR76, WDR77, WDR81, WDR82, WDR83, WDR83OS,
WDR87, WDR89, WDR90, WDR91, WDR93, WDTC1, WEE1, WEE2-AS1, WFDC3, WHAMM, WHR1, WHRN, WIPF2, WIPI2, WIZ, WNK1, WNT10A, WNT11, WNT2B, WNT3, WNT3A, WNT5B, WNT6, WNT7A, WNT9A,
WRAP53, WRAP73, WRNIP1, WSB1, WSCD1, WT1-AS, WTAP, WWC1, WWC2, WWC2-AS2, WWOX, WWP1, WWTR1, WWTR1-AS1, XAB2, XBP1, XIAP, XIST, XKR6, XKR7, XKR9, XNDC1N, XPC, XPNPEP1, XPNPEP3,
XPO4, XPO5, XPO6, XPO7, XPOT, XPOTP1, XPR1, XRCC2, XRCC3, XRCC4, XRCC5, XRCC6, XRN1, XRRA1, XTBD1, XXYLT1, XYLB, YAE1, YAE1-DT, YAF2, YAP1, YAP1-DT, YARS1, YARS2, YBEY,
YBX1, YBX1P7, YBX3, YEATS4, YES1, YIF1A, YIF1B, YIPF2, YIPF3, YIPF4, YIPF5, YIPF6, YJEFN3, YJU2, YJU2B, YKT6, YLPM1, YOD1, YPEL1, YPEL2, YRDC, YTHDC1, YTHDC2, YTHDF2, YTHDF3,
YWHAB, YWHAE, YWHAG, YWHAH, YWHAQ, YWHAZ, YY1, YY1AP1, Y_RNA, Z82244.2, Z93241.1, Z93930.2, Z94721.1, Z95114.4, Z97653.1, Z98752.4, Z99774.1, ZAR1L, ZBBX, ZBED1, ZBED11, ZBED3, ZBED3-AS1, ZBED5, ZBED5-AS1,
ZBED6, ZBED8, ZBED8L, ZBTB1, ZBTB11, ZBTB11-AS1, ZBTB12, ZBTB14, ZBTB17, ZBTB18, ZBTB2, ZBTB20, ZBTB22, ZBTB25, ZBTB26, ZBTB3, ZBTB33, ZBTB34, ZBTB35, ZBTB37, ZBTB38, ZBTB39, ZBTB4, ZBTB40, ZBTB41,
ZBTB42, ZBTB43, ZBTB44, ZBTB44-DT, ZBTB45, ZBTB46, ZBTB49, ZBTB5, ZBTB6, ZBTB7A, ZBTB7C, ZBTB8B, ZC2HC1C, ZC3H10, ZC3H11A, ZC3H12A, ZC3H14, ZC3H15, ZC3H18, ZC3H3, ZC3H4, ZC3H6, ZC3H7A, ZC3H7B, ZC3H8,
ZC3HAV1, ZC3HC1, ZCCHC10, ZCCHC17, ZCCHC18, ZCCHC2, ZCCHC24, ZCCHC4, ZCCHC7, ZCCHC8, ZCCHC9, ZCRB1, ZCWPW1, ZCWPW2, ZDBF2, ZDHHC13, ZDHHC16, ZDHHC17, ZDHHC18, ZDHHC2, ZDHHC23, ZDHHC24, ZDHHC5, ZDHHC6, ZDHHC7,
ZDHHC8, ZDHHC8BP, ZDHHC9, ZEB1, ZEB1-AS1, ZEB2, ZEB2-AS1, ZER1, ZFAND1, ZFAND2A, ZFAND2A-DT, ZFAND2B, ZFAND3, ZFAND3-DT, ZFAND4, ZFAND5, ZFAND6, ZFAS1, ZFAT, ZFC3H1, ZFHX2, ZFHX3, ZFHX3-AS1, ZFP1, ZFP14,
ZFP28, ZFP28-DT, ZFP30, ZFP36, ZFP36L1, ZFP36L2, ZFP37, ZFP62, ZFP64, ZFP82, ZFP90, ZFP91, ZFPL1, ZFPM2, ZFR, ZFTA, ZFTRAF1, ZFX, ZFX-AS1, ZFYVE1, ZFYVE16, ZFYVE19, ZFYVE26, ZFYVE28, ZFYVE9,
ZGPAT, ZGRF1, ZHX1, ZHX1-C8orf76, ZHX2, ZHX3, ZIC2, ZKSCAN2, ZKSCAN2-DT, ZKSCAN3, ZKSCAN4, ZKSCAN5, ZKSCAN7, ZKSCAN8, ZMAT1, ZMAT2, ZMAT3, ZMAT5, ZMIZ1, ZMIZ1-AS1, ZMPSTE24, ZMYM1, ZMYM2, ZMYM3, ZMYM4,
ZMYM5, ZMYND8, ZNF10, ZNF101, ZNF106, ZNF107, ZNF114, ZNF121, ZNF133, ZNF134, ZNF136, ZNF138, ZNF140, ZNF142, ZNF143, ZNF143-AS1, ZNF146, ZNF148, ZNF155, ZNF16, ZNF165, ZNF169, ZNF17, ZNF174, ZNF175,
ZNF18, ZNF180, ZNF181, ZNF182, ZNF184, ZNF185, ZNF19, ZNF195, ZNF2, ZNF20, ZNF200, ZNF205, ZNF207, ZNF212, ZNF213, ZNF213-AS1, ZNF217, ZNF219, ZNF22-AS1, ZNF221, ZNF223, ZNF224, ZNF226, ZNF227, ZNF23,
ZNF232, ZNF232-AS1, ZNF234, ZNF235, ZNF236, ZNF236-DT, ZNF24, ZNF248, ZNF25, ZNF25-DT, ZNF250, ZNF252P, ZNF252P-AS1, ZNF254, ZNF256, ZNF26, ZNF263, ZNF264, ZNF267, ZNF268, ZNF271P, ZNF274, ZNF276, ZNF280B, ZNF280C,
ZNF280D, ZNF282, ZNF286A, ZNF292, ZNF296, ZNF3, ZNF300, ZNF302, ZNF316, ZNF317, ZNF319, ZNF321P, ZNF324B, ZNF326, ZNF333, ZNF334, ZNF335, ZNF337, ZNF337-AS1, ZNF33B, ZNF34, ZNF341, ZNF341-AS1, ZNF343, ZNF346,
ZNF35, ZNF350, ZNF354A, ZNF354B, ZNF362, ZNF365, ZNF367, ZNF37A, ZNF383, ZNF384, ZNF385A, ZNF385C, ZNF385D, ZNF391, ZNF395, ZNF396, ZNF397, ZNF398, ZNF407, ZNF407-AS1, ZNF408, ZNF41, ZNF410, ZNF414, ZNF417,
ZNF419, ZNF420, ZNF423, ZNF425, ZNF426, ZNF426-DT, ZNF432, ZNF433, ZNF433-AS1, ZNF436, ZNF436-AS1, ZNF438, ZNF442, ZNF444, ZNF445, ZNF446, ZNF449, ZNF451, ZNF461, ZNF473, ZNF473-AS1, ZNF48, ZNF483, ZNF484, ZNF487,
ZNF488, ZNF490, ZNF497, ZNF500, ZNF507, ZNF511, ZNF511-PRAP1, ZNF513, ZNF514, ZNF517, ZNF518A, ZNF521, ZNF524, ZNF526, ZNF527, ZNF530, ZNF536, ZNF543, ZNF544, ZNF546, ZNF548, ZNF549, ZNF552, ZNF554, ZNF555,
ZNF557, ZNF558, ZNF559, ZNF559-ZNF177, ZNF561, ZNF561-AS1, ZNF562, ZNF564, ZNF565, ZNF568, ZNF569, ZNF56P, ZNF57, ZNF570, ZNF572, ZNF573, ZNF574, ZNF575, ZNF576, ZNF577, ZNF579, ZNF580, ZNF581, ZNF582, ZNF582-DT,
ZNF583, ZNF584, ZNF585A, ZNF585B, ZNF586, ZNF587B, ZNF589, ZNF592, ZNF593, ZNF594, ZNF594-DT, ZNF596, ZNF598, ZNF605, ZNF608, ZNF609, ZNF613, ZNF614, ZNF615, ZNF616, ZNF619, ZNF620, ZNF621, ZNF622, ZNF623,
ZNF624, ZNF628, ZNF629, ZNF638, ZNF639, ZNF641, ZNF644, ZNF646, ZNF649, ZNF649-AS1, ZNF652, ZNF652-AS1, ZNF653, ZNF654, ZNF655, ZNF664, ZNF668, ZNF669, ZNF671, ZNF672, ZNF674, ZNF674-AS1, ZNF675, ZNF678, ZNF687,
ZNF687-AS1, ZNF688, ZNF689, ZNF691, ZNF691-DT, ZNF692, ZNF692-DT, ZNF695, ZNF696, ZNF699, ZNF7, ZNF70, ZNF703, ZNF704, ZNF706, ZNF710, ZNF713, ZNF714, ZNF721, ZNF736, ZNF74, ZNF740, ZNF747, ZNF747-DT, ZNF75A,
ZNF75D, ZNF76, ZNF764, ZNF766, ZNF767P, ZNF768, ZNF77, ZNF770, ZNF771, ZNF773, ZNF774, ZNF775, ZNF778, ZNF778-DT, ZNF783, ZNF784, ZNF785, ZNF786, ZNF789, ZNF79, ZNF791, ZNF793, ZNF793-AS1, ZNF8, ZNF8-DT,
ZNF8-ERVK3-1, ZNF800, ZNF804A, ZNF805, ZNF81, ZNF821, ZNF823, ZNF827, ZNF829, ZNF830, ZNF839, ZNF84, ZNF84-DT, ZNF841, ZNF843, ZNF850, ZNF850-DT, ZNF852, ZNF853, ZNF860, ZNF862, ZNF865, ZNF875, ZNF879, ZNF888,
ZNF892, ZNF91, ZNF92, ZNFX1, ZNHIT1, ZNHIT2, ZNHIT3, ZNHIT6, ZNRD2, ZNRF1, ZNRF2, ZNRF3, ZP1, ZRANB2, ZRANB2-DT, ZRANB3, ZRSR2, ZSCAN12, ZSCAN16-AS1, ZSCAN18, ZSCAN20, ZSCAN21, ZSCAN22, ZSCAN23, ZSCAN25,
ZSCAN26, ZSCAN29, ZSCAN30, ZSCAN31, ZSCAN32, ZSCAN5A, ZSCAN5A-AS1, ZSCAN9, ZSWIM1, ZSWIM2, ZSWIM3, ZSWIM4, ZSWIM6, ZSWIM7, ZSWIM8, ZSWIM8-AS1, ZUP1, ZW10, ZWILCH, ZWINT, ZXDC, ZYG11A, ZYX, ZZEF1, ZZZ3
